# normal cell population growth during potassium ion starvation

Organism: Schizosaccharomyces pombe
Source: PomBase single-locus phenotype annotations

A cell growth phenotype in which vegetative cell population growth is cell population growth is normal (i.e. indistinguishable from wild type) under conditions of potassium ion starvation.

Genes whose perturbation gives this phenotype (2):
- trk2 (plasma membrane potassium ion transmembrane transporter Trk2): trk2delta (deletion, cell growth assay) PMID:10629185
- trk1 (plasma membrane potassium ion transmembrane transporter Trk1): trk1delta (deletion, cell growth assay) PMID:10629185

Identifier: FYPO:0006219
Synonyms: normal cell population growth during potassium ion depletion; normal cell population growth during potassium ion deprivation; normal cell population growth during potassium starvation; normal cell population growth in response to potassium ion starvation; normal vegetative cell population growth during potassium ion starvation
Parent terms: is a normal vegetative cell population growth
